Gene set: TSSK1B human kinase ARCHS4 coexpression
Species: Homo sapiens
Database: Enrichr library ARCHS4 Kinases Coexp
Set type: genes whose expression correlates most with the named gene across public RNA-seq samples
Resource: http://amp.pharm.mssm.edu/archs4

Genes (299):
GTSF1L, FSCB, RP11-486O13.5, SPATA31D5P, AXDND1, CCDC188, CST13P, TSSK2, UBL4B, MARCHF10, HSFY1P1, RP11-403F21.4, TXNDC2, TMCO5A, CPAP, RP11-632K20.6, CLK2P1, DNAJC4, RGPD3, RGS22, TSKS, CCDC187, NT5DC4, RNF148, RAD21L1,
ZDHHC19, FAM217A, TBATA, SPATC1, SPPL2C, RP11-798K23.3, OR11K1P, RP11-100G15.12, MROH5, UBQLN3, SORBS3, DRICH1, SRRM5, ALMS1, BOD1L2, CCNY, CIMAP1D, GOLGA6L17P, C10orf120, GOLGA6L7, AC109829.1, SPEM1, SPMIP4, TBC1D29P, GARIN6,
CABS1, LMNTD2, RP11-527L4.9, TBC1D3B, TEKT5, OR2H1, CCDC136, RP11-526D8.7, TTLL8, PRM3, CCDC9, OXCT2, SPATA31D1, ZNF513, SPATA31D4, AKAP1, KLHL10, SPATA31E1, HNRNPLP2, SMCP, TMEM191A, FNDC8, CTB-134H23.2, PRM2, COX8C,
TMPRSS4, ANKRD53, TSPAN16, EIF4BP8, C2orf78, HSPA1L, ODF1, TEX38, LOXHD1, MS4A14, LELP1, TNP1, PLCZ1, SPANXN1, ANKRD30BP3, CBY2, HOMER2P2, LRRC37A6P, AC130709.1, GOLGA6L2, CTD-2008P7.6, NPIPB4, GARIN1A, RP11-266L9.3, CLPB,
SPATA31C2, NEFHP1, NUPR2, RP11-578F21.4, SPATA18, RP11-483E23.2, ZMYND15, SPATA31A3, RP11-566K19.5, TRIM17, MEIOC, TMCO5B, CTA-246H3.8, SPATA31C1, CCDC185, TMEM31, ACTL7A, GOLGA8K, C20orf173, ACSBG2, MYH7B, PRNT, CYP11B1, RP11-402G3.5, RP11-848G14.5,
UBQLNL, TBC1D26, MTRNR2L11, GARIN1B, LRTM3, SPACA4, EVX2, SPATA31A1, CRISP2, SH3GL3, HLA-F, GTF2IP20, RP11-613H2.1, AL356053.1, SEPTIN4, IQCF4P, PROCA1, FAM153A, CTAGE1, AGAP13P, CAPZA3, CCDC7, HSFY2, PRM1, SPAM1,
CFAP144P1, GOLGA8G, DCAF1, TBC1D3F, NSUN4, RP11-1379J22.7, TTLL6, C22orf46P, ANTXRL, RNF133, TMEM191C, RP11-249L12.1, CDK11A, SLC6A10P, GOLGA8O, C3orf22, GARIN3, DNAJB8, FAM238B, PGK2, LINC01347, GOLGA6C, CATSPERZ, SPATA31D3, FAM186A,
AKAP3, SLFNL1, ETNK2, TBC1D3G, C11orf42, GOLGA8F, SPATA12, ISG20L2, AP2A1, RNASEH1P2, HOMER2P1, NT5C1B, UBE2U, POTED, C21orf140, HMGB4, SPANXN2, TEX56P, AKAP4, GOLGA2P6, DBIL5P, RP13-254B10.1, TRIM42, SUMO1P1, RP11-91K8.4,
TBC1D3, RP11-727F15.14, CALR3, KIF2B, TEX55, PCSK4, ACKR5, PRSS58, RP11-160C18.2, RP11-457D20.2, TSSK6, ADAM6, BPIFA3, RP11-98J23.1, OR7E101P, C16orf78, DNAJB7, GOLGA6L22, GARIN5B, LRRC37A11P, GOLGA6L10, GGN, PRR30, U51561.1, FUNDC2P2,
RP11-384K6.6, RP11-404K5.2, ACTRT2, MROH2B, ERICH2, TNP2, CCDC54, TBC1D28, ODF2, RNASE11, FBXO39, GOLGA6L3P, GIGYF2, SPATA31F2P, CCDC196, TCP11, DUSP21, C20orf141, ELOA2, RP11-244K5.6, PHF7, GOLGA6D, SPATA31A5, SPATA32, RNF151,
LRRC74A, SOX30, GOLGA8T, SMKR1, TEX44, CH507-42P11.2, TPPP2, FAM153B, SPATA3, GARIN2, TRMT5, TBC1D3P2, RP11-24M17.5, ZSWIM9, RP11-294C11.11, RP11-360D2.1, SPATA31F1, RP5-860F19.8, RP11-104H15.12, AL121578.7, GOLGA6B, AC004987.9, LRRIQ4, CCDC63, ACTL7B,
GTF2IP12, H1-9P, PRSS37, TBC1D3P1, C10orf62, MORC1, RP4-816N1.8, LPIN1, H1-7, SPANXN5, GARIN4, STPG3, GOLGA6L5P, SPZ1, CABYR, PPP1R2C, RAB11FIP5, AC018638.1, SPEM2, C16orf82, RP11-114H24.2, TPD52L3, FAM187B, GOLGA6L6
